Organism: Drosophila melanogaster
Source: FlyEnrichr library GO Biological Process GeneRIF Predicted zscore
Set type: genes predicted for the term from their co-expression with genes already linked to it

Genes (61):
- 18w (18 wheeler)
- Asx (Additional sex combs)
- Axn (Axin)
- bowl (brother of odd with entrails limited)
- ci (cubitus interruptus)
- ck (crinkled)
- cno (canoe)
- crb (crumbs)
- CtBP (C-terminal Binding Protein)
- DCP2 (Decapping protein 2)
- Delta (delta)
- Dlish (Dachs ligand with SH3s)
- dlp (dally-like)
- ds (dachsous)
- ec (echinus)
- ed (echinoid)
- Egfr (Epidermal growth factor receptor)
- en (engrailed)
- Fas3 (Fasciclin 3)
- fj (four-jointed)
- ft (fat)
- fz (frizzled)
- fz2 (frizzled 2)
- Gli (Gliotactin)
- grh (grainy head)
- Gug (Grunge)
- hbs (hibris)
- hid (head involution defective)
- hth (homothorax)
- ihog (interference hedgehog)
- Ino80 (INO80 complex subunit)
- Inx2 (Innexin 2)
- Inx3 (Innexin 3)
- jing (jing)
- N (Notch)
- nkd (naked cuticle)
- noc (no ocelli)
- Nrx-IV (Neurexin IV)
- PlexB (Plexin B)
- Psi (P-element somatic inhibitor)
- psq (pipsqueak)
- pyd (polychaetoid)
- pzg (putzig)
- robo2 (roundabout 2)
- S (Star)
- salm (spalt major)
- sca (scabrous)
- sdk (sidekick)
- shg (shotgun)
- sinu (sinuous)
- sli (slit)
- Spt6 (Spt6)
- Srrm1 (Serine-arginine repetitive matrix 1)
- tkv (thickveins)
- Tnks (tankyrase)
- Tollo (tollo)
- trn (tartan)
- uif (uninflatable)
- wg (wingless)
- Wnt5 (Wnt oncogene analog 5)
- zip (zipper)

Gene set: germ cell migration (GO:0008354)
